Organism: Homo sapiens
Source: miEAA, NPInter mature

microRNAs (135):
- hsa-miR-10a-3p
- hsa-miR-10b-3p
- hsa-miR-1184
- hsa-miR-1205
- hsa-miR-1257
- hsa-miR-125b-2-3p
- hsa-miR-127-5p
- hsa-miR-1276
- hsa-miR-1277-3p
- hsa-miR-1287-5p
- hsa-miR-129-2-3p
- hsa-miR-129-5p
- hsa-miR-1306-3p
- hsa-miR-130a-3p
- hsa-miR-130b-3p
- hsa-miR-135a-5p
- hsa-miR-135b-3p
- hsa-miR-136-3p
- hsa-miR-140-3p
- hsa-miR-142-3p
- hsa-miR-143-3p
- hsa-miR-145-3p
- hsa-miR-149-3p
- hsa-miR-15b-5p
- hsa-miR-16-1-3p
- hsa-miR-182-3p
- hsa-miR-186-3p
- hsa-miR-190a-5p
- hsa-miR-1912-3p
- hsa-miR-194-5p
- hsa-miR-195-3p
- hsa-miR-19a-3p
- hsa-miR-19b-1-5p
- hsa-miR-200b-5p
- hsa-miR-2054
- hsa-miR-208a-3p
- hsa-miR-208b-3p
- hsa-miR-2115-3p
- hsa-miR-212-5p
- hsa-miR-214-3p
- hsa-miR-214-5p
- hsa-miR-217-5p
- hsa-miR-218-1-3p
- hsa-miR-221-3p
- hsa-miR-222-3p
- hsa-miR-2276-3p
- hsa-miR-296-3p
- hsa-miR-299-3p
- hsa-miR-301a-3p
- hsa-miR-301b-3p
- hsa-miR-30a-3p
- hsa-miR-30b-3p
- hsa-miR-30c-1-3p
- hsa-miR-30d-3p
- hsa-miR-30e-3p
- hsa-miR-31-5p
- hsa-miR-3119
- hsa-miR-3120-3p
- hsa-miR-3163
- hsa-miR-3166
- hsa-miR-3167
- hsa-miR-328-3p
- hsa-miR-329-3p
- hsa-miR-338-3p
- hsa-miR-339-5p
- hsa-miR-33b-3p
- hsa-miR-34a-3p
- hsa-miR-34c-5p
- hsa-miR-362-5p
- hsa-miR-3666
- hsa-miR-369-3p
- hsa-miR-371a-3p
- hsa-miR-374a-3p
- hsa-miR-374c-5p
- hsa-miR-410-3p
- hsa-miR-424-5p
- hsa-miR-4295
- hsa-miR-449a
- hsa-miR-449b-3p
- hsa-miR-449c-3p
- hsa-miR-450b-3p
- hsa-miR-454-3p
- hsa-miR-455-3p
- hsa-miR-4644
- hsa-miR-466
- hsa-miR-486-3p
- hsa-miR-488-3p
- hsa-miR-493-3p
- hsa-miR-495-3p
- hsa-miR-497-3p
- hsa-miR-499a-3p
- hsa-miR-501-3p
- hsa-miR-502-3p
- hsa-miR-502-5p
- hsa-miR-503-3p
- hsa-miR-509-3-5p
- hsa-miR-509-3p
- hsa-miR-512-3p
- hsa-miR-513a-3p
- hsa-miR-515-3p
- hsa-miR-518c-3p
- hsa-miR-518f-3p
- hsa-miR-519e-3p
- hsa-miR-520d-5p
- hsa-miR-520e-3p
- hsa-miR-543
- hsa-miR-548d-3p
- hsa-miR-551a
- hsa-miR-551b-5p
- hsa-miR-558
- hsa-miR-5590-3p
- hsa-miR-5688
- hsa-miR-569
- hsa-miR-570-3p
- hsa-miR-575
- hsa-miR-578
- hsa-miR-580-3p
- hsa-miR-585-3p
- hsa-miR-595
- hsa-miR-623
- hsa-miR-624-3p
- hsa-miR-642a-5p
- hsa-miR-655-3p
- hsa-miR-670-5p
- hsa-miR-6807-3p
- hsa-miR-6835-3p
- hsa-miR-7-1-3p
- hsa-miR-7-2-3p
- hsa-miR-708-3p
- hsa-miR-767-3p
- hsa-miR-769-3p
- hsa-miR-876-5p
- hsa-miR-891b
- hsa-miR-934
- hsa-miR-944

microRNA set: ZFAND5
